GO Biological Process Annotations 2015
Organism: Homo sapiens
Source: Harmonizome

HHATL (negative regulation of protein lipidation; Any process that stops, prevents or reduces the frequency, rate or extent of protein lipidation. (Gene Ontology, GO_1903060))
DUT, NT5M, TYMS (pyrimidine deoxyribonucleoside monophosphate metabolic process; The chemical reactions and pathways involving pyrimidine deoxynucleoside monophosphate, a compound consisting of a pyrimidine base linked to a deoxyribose sugar esterified with phosphate on the sugar. (Gene Ontology, GO_0009176))
CSF1 (mammary gland fat development; The progression of the mammary gland fat over time, from its formation to the mature structure. The mammary fat is an adipose structure in the gland that is invaded by the mammary ducts. (Gene Ontology, GO_0060611))
EFNA1, NGEF, PLK2, PTEN, SRGAP2C (negative regulation of dendritic spine development; Any process that decreases the rate, frequency, or extent of dendritic spine development, the process whose specific outcome is the progression of the dendritic spine over time, from its formation to the mature structure. (Gene Ontology, GO_0061000))
EYA1, EYA2, EYA3, PPM1F (histone dephosphorylation; The modification of histones by removal of phosphate groups. (Gene Ontology, GO_0016576))
CCL2, PADI2 (negative regulation of lymphocyte chemotaxis; Any process that stops, prevents or reduces the frequency, rate or extent of lymphocyte chemotaxis. (Gene Ontology, GO_1901624))
DENR, EIF2D, EIF4EBP1, MCTS1, RBM4 (cap-independent translational initiation; The process where translation initiation recruits the 40S ribosomal subunits in a Cap and 5' end independent fashion before an AUG codon is encountered in an appropriate sequence context to initiate mRNA translation. (Gene Ontology, GO_0002190))
FUT8, GMDS, GFUS (gdp-l-fucose metabolic process; The chemical reactions and pathways involving GDP-L-fucose, a substance composed of L-fucose in glycosidic linkage with guanosine diphosphate. (Gene Ontology, GO_0046368))
MSH2, PRDM9, RNF212, TEX11 (gene conversion; A DNA recombination process that results in the unidirectional transfer of genetic material from a donor sequence to a highly homologous acceptor. (Gene Ontology, GO_0035822))
AMD1, DNMT3A, DNMT3B (s-adenosylmethioninamine metabolic process; The chemical reactions and pathways involving S-adenosylmethioninamine, (5-deoxy-5-adenosyl)(3-aminopropyl) methylsulfonium salt. (Gene Ontology, GO_0046499))
BMP4 (regulation of cardiac muscle fiber development; Any process that modulates the frequency, rate or extent of cardiac muscle fiber development. (Gene Ontology, GO_0055018))
CBLIF, SLC11A2, SLC30A5, TCN1, TCN2 (cobalt ion transport; The directed movement of cobalt (Co) ions into, out of or within a cell, or between cells, by means of some agent such as a transporter or pore. (Gene Ontology, GO_0006824))
ACSL1, ADIPOQ, ADIPOR1, ADIPOR2, CSNK2B, SLC27A1 (adiponectin-activated signaling pathway; A series of molecular signals initiated by the binding of adiponectin to a receptor on the surface of a cell, and ending with regulation of a downstream cellular process, e.g. transcription. (Gene Ontology, GO_0033211))
DNM2, WASL (regulation of membrane tubulation; Any process that modulates the frequency, rate or extent of membrane tubulation. (Gene Ontology, GO_1903525))
CCR2 (regulation of astrocyte chemotaxis; Any process that modulates the frequency, rate or extent of astrocyte chemotaxis. (Gene Ontology, GO_2000458))
TIRAP (regulation of interleukin-15 production; Any process that modulates the frequency, rate, or extent of interleukin-15 production. (Gene Ontology, GO_0032658))
ISL1, NEFH, TBCE (peripheral nervous system neuron axonogenesis; Generation of a long process from a neuron whose cell body resides in the peripheral nervous system. The axon carries action potential from the cell body towards target cells. (Gene Ontology, GO_0048936))
ALDH5A1, CLN3, GAL3ST1, GALC, UGT8 (galactosylceramide metabolic process; The chemical reactions and pathways involving galactosylceramides, any compound formed by the replacement of the glycosidic hydroxyl group of a cyclic form of galactose by a ceramide group. (Gene Ontology, GO_0006681))
JAK2 (histone-tyrosine phosphorylation; The modification of histones by addition of a phosphate group to a tyrosine residue. (Gene Ontology, GO_0035406))
TET2 (5-methylcytosine metabolic process; The chemical reactions and pathways involving 5-methylcytosine, a methylated base of DNA. (Gene Ontology, GO_0019857))
FA2H (sebaceous gland cell differentiation; The process in which a relatively unspecialized epidermal cell acquires the specialized features of a sebaceous gland cell. (Gene Ontology, GO_0001949))
IL10, TLR3, TLR7, TLR8, TLR9 (regulation of interferon-alpha biosynthetic process; Any process that modulates the frequency, rate or extent of the chemical reactions and pathways resulting in the formation of interferon-alpha. (Gene Ontology, GO_0045354))
NR1H4 (regulation of urea metabolic process; Any process that modulates the frequency, rate or extent of the chemical reactions and pathways involving urea. (Gene Ontology, GO_0034255))
C1QBP, CALR, CCL21, CCR7, GAS6 (regulation of dendritic cell chemotaxis; Any process that modulates the frequency, rate or extent of dendritic cell chemotaxis. (Gene Ontology, GO_2000508))
NR1H4 (nitrogen catabolite activation of transcription; A transcription regulation process in which the presence of one nitrogen source leads to an increase in the frequency, rate, or extent of transcription of specific genes involved in the metabolism of other nitrogen sources. (Gene Ontology, GO_0090294))
SLC9A1 (sodium ion import into cell; The directed movement of sodium ions from outside of a cell into the intracellular region of a cell. (Gene Ontology, GO_1990118))
FOXB1 (mammary gland lobule development; The progression of the mammary gland lobule over time, from its formation to the mature structure. A mammary gland lobule is a small rounded projection of the mammary gland. (Gene Ontology, GO_0061377))
CALB1 (metanephric connecting tubule development; The process whose specific outcome is the progression of the metanephric connecting tubule over time, from its formation to the mature structure. The metanephric connecting tubule is a tubular segment of the metanephric nephron; it connects the distal convoluted tubule to the collecting duct in the metanephros. (Gene Ontology, GO_0072286))
IHH (negative regulation of eye pigmentation; Any process that stops, prevents, or reduces the frequency, rate or extent of establishment of a pattern of pigment in the eye of an organism. (Gene Ontology, GO_0048074))
GZMA, NPM1, PCNA, SIRT1 (regulation of deoxyribonuclease activity; Any process that modulates the frequency, rate or extent of deoxyribonuclease activity, the hydrolysis of ester linkages within deoxyribonucleic acid. (Gene Ontology, GO_0032070))
